Organism: Drosophila melanogaster
Source: Alliance of Genome Resources disease annotations
Evidence codes: IEA electronic annotation

Associated genes (1):
- TrpRS-m (Tryptophanyl-tRNA synthetase, mitochondrial): implicated via orthology, IEA based on WARS2 (Hsa)

Disease: mitochondrial neurodevelopmental disorder with abnormal movements and lactic acidosis, with or without seizures
An autosomal recessive intellectual developmental disorder characterized by delayed psychomotor development, intellectual disability, and abnormal motor function, including hypotonia, dystonia, ataxia, and spasticity that has material basis in homozygous or compound heterozygous mutation in the WARS2 gene on chromosome 1p12.
Identifier: DOID:0070751
Synonyms: mitochondrial neurodevelopmental disorder with abnormal movements and lactic acidosis and with or without seizures; NEMMLAS; NEURODEVELOPMENTAL DISORDER, MITOCHONDRIAL, WITH ABNORMAL MOVEMENTS AND LACTIC ACIDOSIS, WITH OR WITHOUT SEIZURES
Parent terms: is a autosomal recessive intellectual developmental disorder
